Organism: Danio rerio
Source: FishEnrichr library Phenotype GeneRIF Predicted zscore
Set type: genes predicted for the term from their co-expression with genes already linked to it

Genes (102):
- actn3a (actinin alpha 3a)
- ajuba (ajuba LIM protein)
- akt2 (AKT serine/threonine kinase 2)
- ascl1b (achaete-scute family bHLH transcription factor 1b)
- atp1a2a (ATPase Na+/K+ transporting subunit alpha 2a)
- boc (BOC cell adhesion associated, oncogene regulated)
- cav3 (caveolin 3)
- cdh2 (cadherin 2, type 1, N-cadherin (neuronal))
- cdon (cell adhesion associated, oncogene regulated)
- cemip2 (cell migration inducing hyaluronidase 2)
- chrnd (cholinergic receptor nicotinic delta subunit)
- col11a2 (collagen, type XI, alpha 2)
- col18a1a (collagen type XVIII alpha 1 chain a)
- col1a1a (collagen, type I, alpha 1a)
- col1a1b (collagen, type I, alpha 1b)
- col2a1a (collagen, type II, alpha 1a)
- col4a5 (collagen type IV alpha 5 chain)
- col4a6 (collagen, type IV, alpha 6)
- col9a1b (collagen, type IX, alpha 1b)
- dag1 (dystroglycan 1)
- dld (deltaD)
- egf (epidermal growth factor)
- egfl6 (EGF like domain multiple 6)
- epha4a (eph receptor A4a)
- ephb4a (eph receptor B4a)
- ewsr1a (EWS RNA binding protein 1a)
- fbn3 (fibrillin 3)
- fgfr1a (fibroblast growth factor receptor 1a)
- fgfr2 (fibroblast growth factor receptor 2)
- flncb (filamin C, gamma b (actin binding protein 280))
- fras1 (Fraser extracellular matrix complex subunit 1)
- frem1b (Fras1 related extracellular matrix 1b)
- frem2a (FRAS1 related extracellular matrix 2a)
- frem3 (Fras1 related extracellular matrix 3)
- fzd2 (frizzled class receptor 2)
- fzd7a (frizzled class receptor 7a)
- gatm (glycine amidinotransferase (L-arginine:glycine amidinotransferase))
- gja2 (gap junction protein, alpha 2)
- gli1 (GLI family zinc finger 1)
- gli2a (GLI family zinc finger 2a)
- gli2b (GLI family zinc finger 2b)
- greb1 (growth regulating estrogen receptor binding 1)
- hmcn2 (hemicentin 2)
- hoxb1a (homeobox B1a)
- hoxb4a (homeobox B4a)
- hoxc9a (homeobox C9a)
- hoxd4a (homeobox D4a)
- igf2bp1 (insulin like growth factor 2 mRNA binding protein 1)
- isl2a (ISL LIM homeobox 2a)
- itgav (integrin subunit alpha V)
- itgb1a (integrin subunit beta 1a)
- jam3b (junctional adhesion molecule 3b)
- lama5 (laminin subunit alpha 5)
- lamb1a (laminin subunit beta 1a)
- lfng (LFNG O-fucosylpeptide 3-beta-N-acetylglucosaminyltransferase)
- lrp5 (low density lipoprotein receptor-related protein 5)
- mdka (midkine a)
- meis1b (Meis homeobox 1 b)
- meis3 (myeloid ecotropic viral integration site 3)
- mmp15b (matrix metallopeptidase 15b)
- myh10 (myosin, heavy chain 10, non-muscle)
- myhz2 (myosin, heavy polypeptide 2, fast muscle specific)
- mylpfa (myosin light chain, phosphorylatable, fast skeletal muscle a)
- naca (nascent polypeptide associated complex subunit alpha)
- net1 (neuroepithelial cell transforming 1)
- neurog1 (neurogenin 1)
- ngs (notochord granular surface)
- notch3 (notch receptor 3)
- nr2f1a (nuclear receptor subfamily 2, group F, member 1a)
- ntn2 (netrin 2)
- paics (phosphoribosylaminoimidazole carboxylase, phosphoribosylaminoimidazole succinocarboxamide synthetase)
- pdgfra (platelet-derived growth factor receptor, alpha polypeptide)
- plod1a (procollagen-lysine, 2-oxoglutarate 5-dioxygenase 1a)
- pou3f2b (POU class 3 homeobox 2b)
- ptch2 (patched 2)
- rapsn (receptor-associated protein of the synapse, 43kD)
- rpl5a (ribosomal protein L5a)
- sec31a (SEC31 homolog A, COPII coat complex component)
- serpinh1b (serpin peptidase inhibitor, clade H (heat shock protein 47), member 1b)
- shhb (sonic hedgehog signaling molecule b)
- slit3 (slit homolog 3 (Drosophila))
- smo (smoothened, frizzled class receptor)
- smyd1b (SET and MYND domain containing 1b)
- smyhc1 (slow myosin heavy chain 1)
- sox9a (SRY-box transcription factor 9a)
- sp9 (sp9 transcription factor)
- sparc (secreted protein, acidic, cysteine-rich (osteonectin))
- stac3 (SH3 and cysteine rich domain 3)
- sulf1 (sulfatase 1)
- tfap2a (transcription factor AP-2 alpha)
- tfap2c (transcription factor AP-2 gamma (activating enhancer binding protein 2 gamma))
- thbs4b (thrombospondin 4b)
- tnni2a.4 (troponin I type 2a (skeletal, fast), tandem duplicate 4)
- tnnt2c (troponin T2c, cardiac)
- tnnt3a (troponin T type 3a (skeletal, fast))
- unc45b (unc-45 myosin chaperone B)
- vclb (vinculin b)
- vwa2 (von Willebrand factor A domain containing 2)
- wnt5b (wingless-type MMTV integration site family, member 5b)
- yap1 (Yes1 associated transcriptional regulator)
- zbtb16a (zinc finger and BTB domain containing 16a)
- znf503 (zinc finger protein 503)

Gene list: lamina densa
